# sulindac

Organism: Homo sapiens
Source: DSigDB
Evidence: text mining of abstracts

Genes named with it (12):
- SLC25A21 (solute carrier family 25 member 21): PMID 22122766, 23340449, 24346344, 20798393, 21464038
- RNASEH2A (ribonuclease H2 subunit A): PMID 21739277, 21739277, 21739277, 24083678, 24083678
- JUP (junction plakoglobin): PMID 22734770, 21243500, 21543340, 23423322, 23423322, 20345333
- DDR2 (discoidin domain receptor tyrosine kinase 2): PMID 24311630, 20696054, 21551129, 21551129, 22556201, 20470206
- BCL2 (BCL2 apoptosis regulator): PMID 22390894, 22981403, 22981403, 24968090, 20801552, 21380817
- GDF15 (growth differentiation factor 15): PMID 20051377, 19784846, 19784846, 22020924, 22020924, 23435960
- EPHB2 (EPH receptor B2): PMID 22334705, 22920325, 22376253, 23645590, 24505400
- ELF3 (E74 like ETS transcription factor 3): PMID 23431290, 23431290, 21458423, 22556201, 23804703, 20876730
- COX8C (cytochrome c oxidase subunit 8C): PMID 24311630, 24727329, 22266802, 20541701, 22020924, 20587701
- PTGS1 (prostaglandin-endoperoxide synthase 1): PMID 24727329, 22898640, 23443799, 22556201, 20801552, 20627873
- APP (amyloid beta precursor protein): PMID 21868380, 22334705, 24747079, 20679249, 20679249, 20679249
- CASP3 (caspase 3): PMID 22605570, 20371263, 21739277, 23280445, 20801552
